Organism: Homo sapiens
Source: Gene Ontology annotations
Aspect: molecular function
Evidence codes: IDA direct assay; IMP mutant phenotype

Genes annotated directly (2):
- ABCC4 (ATP binding cassette subfamily C member 4 (PEL blood group)): enables, IDA PMID:15454390
- SLC17A9 (solute carrier family 17 member 9): enables, IMP PMID:18375752

Further genes annotated to more specific terms (5):
- SLC46A2 (solute carrier family 46 member 2)
- LRRC8A (leucine rich repeat containing 8 VRAC subunit A)
- ABCC11 (ATP binding cassette subfamily C member 11)
- SLC19A1 (solute carrier family 19 member 1)
- ABCC5 (ATP binding cassette subfamily C member 5)

GO term: guanine nucleotide transmembrane transporter activity
Enables the transfer of guanine nucleotides (GMP, GDP, and GTP) from one side of a membrane to the other.
Identifier: GO:0001409
Parent terms: is a purine nucleotide transmembrane transporter activity
Child terms with annotated genes: cyclic-GMP-AMP transmembrane transporter activity (3); ABC-type 3',5'-cyclic GMP transmembrane transporter activity (3)
